Organism: Homo sapiens
Source: Enrichr library DisGeNET
Set type: genes associated with a disease
Resource: https://www.disgenet.org

Genes (17):
- PEX26 (peroxisomal biogenesis factor 26)
- HMOX1 (heme oxygenase 1)
- ABCD3 (ATP binding cassette subfamily D member 3)
- SLC27A2 (solute carrier family 27 member 2)
- BRD2 (bromodomain containing 2)
- ABCD4 (ATP binding cassette subfamily D member 4)
- POMC (proopiomelanocortin)
- PMP22 (peripheral myelin protein 22)
- ABCD2 (ATP binding cassette subfamily D member 2)
- IFNG (interferon gamma)
- GJB1 (gap junction protein beta 1)
- SOD2 (superoxide dismutase 2)
- ABCD1 (ATP binding cassette subfamily D member 1)
- DMPK (DM1 protein kinase)
- CD1D (CD1d molecule)
- PEX13 (peroxisomal biogenesis factor 13)
- AMN (amnion associated transmembrane protein)

Gene set: Adrenomyeloneuropathy
